ZNF546 (Homo sapiens): relations recorded in MSigDB transcription factor motif sets

ZNF546 has its expression controlled by STAT1; STAT5B.